Structure: medulla tangential neuron Mt11
Species: Drosophila melanogaster
Database: Alliance of Genome Resources curated wild-type expression
Description: Medulla tangential neuron that enters the medulla via Cuccatti's bundle at the level of the serpentine layer. It shows bleb-like terminals in the serpentine layer and medulla layer M6 and covers almost the whole visual field. It seems capable of both glutamatergic and GABAergic neurotransmission.
Identifier: FBbt:00003847
Synonyms: medullary tangential neuron Mt11; Mt11
Parent terms: is a medulla tangential neuron; is a adult GABAergic neuron; is a adult glutamatergic neuron

Genes expressed here (1):
- VGlut (Vesicular glutamate transporter): (adult stage, in situ reporter) PMID:21573163
